TG(18:1(9Z)/20:4(5Z,8Z,11Z,14Z)/20:4(8Z,11Z,14Z,17Z))
Homo sapiens, Harmonizome dataset HMDB Metabolites of Enzymes

Link: http://www.hmdb.ca/metabolites/HMDB50096
Set type: metabolite
Association: protein-metabolite associations by manual literature curation
Measurement: association by literature curation

Genes (34):
LIPF, CES1, CETP, MGLL, LIPC, PNLIP, MTTP, P4HB, DGAT1, LIPG, LPL, CEL, DGAT2, APOA1, APOE, CPT1B, APOC3, LIPA, PLB1, MOGAT3, APOA4, PNPLA3, APOB, PNLIPRP2, PNLIPRP1,
MOGAT1, CPT2, PNPLA4, LIPE, CD36, APOA5, CPT1A, SLC27A1, MOGAT2
